Disease: cystitis
Species: Rattus norvegicus
Database: Rat Genome Database disease ontology annotations
Description: A bladder disease that is characterized by inflammation of the bladder.
Identifier: DOID:1679
Synonyms: Cystitides
Parent terms: is a bladder disease
Child terms with annotated genes: hemorrhagic cystitis (1); acute cystitis (1); trigonitis (1); interstitial cystitis (25)
Evidence codes: IDA direct assay; IEP expression pattern; IMP mutant phenotype; ISO sequence orthology

Genes annotated directly (32):
- Ngf (nerve growth factor): IMP PMID:19996110; ISO PMID:11350415; ISO from CTD PMID:16889433 | treatment, ISO PMID:20127836
- Tacr1 (tachykinin receptor 1): IMP PMID:17382773
- Pomc (proopiomelanocortin): ISO from CTD PMID:1267567
- Il2 (interleukin 2): IDA PMID:20860016
- Rela (RELA proto-oncogene, NF-kB subunit): ISO from CTD PMID:22099998
- Il1b (interleukin 1 beta): IDA PMID:23000860; IEP PMID:11948286
- Muc2 (mucin 2, oligomeric mucus/gel-forming): ISO PMID:17659847
- Tlr5 (toll-like receptor 5): severity, ISO PMID:19543401
- Adcyap1r1 (ADCYAP receptor type I): IEP PMID:18563302
- Mpo (myeloperoxidase): IEP PMID:19418724
- Cat (catalase): IEP PMID:26109091
- Lta (lymphotoxin alpha): IEP PMID:11948286
- Il11 (interleukin 11): ISO from CTD PMID:17980069
- Csf3 (colony stimulating factor 3): IEP PMID:18848347
- Muc5ac (mucin 5AC, oligomeric mucus/gel-forming): ISO PMID:17659847
- Cx3cr1 (C-X3-C motif chemokine receptor 1): IEP PMID:16651033
- Ptger4 (prostaglandin E receptor 4): IDA PMID:20860016
- Tnf (tumor necrosis factor): IEP PMID:11948286
- Ngfr (nerve growth factor receptor): IEP PMID:18189308
- Adcyap1 (adenylate cyclase activating polypeptide 1): IEP PMID:18563302
- Mif (macrophage migration inhibitory factor): IEP PMID:12853844; IEP PMID:19066630
- Bdnf (brain-derived neurotrophic factor): IEP PMID:9631447; IMP PMID:20079809
- Il4 (interleukin 4): IEP PMID:18848347
- Sod1 (superoxide dismutase 1): IEP PMID:26109091
- Ptgs2 (prostaglandin-endoperoxide synthase 2): IMP PMID:20602232
- Sod2 (superoxide dismutase 2): IEP PMID:26109091
- Pdcd1 (programmed cell death 1): ISO PMID:22432050
- Tph2 (tryptophan hydroxylase 2): IEP PMID:34628661
- Il18 (interleukin 18): IEP PMID:18848347
- Kdr (kinase insert domain receptor): IDA PMID:21412823
- Cx3cl1 (C-X3-C motif chemokine ligand 1): IEP PMID:16651033
- Esr2 (estrogen receptor 2): IEP PMID:16894621

Further genes annotated to more specific terms (25):
Nos2, Nrg1, Cxcl10, Ccnd1, Csf1, Mki67, Crp, Aif1, Lcn2, Cdk2, Cdk6, Cxcl9, Vegfa, Cxcl1, Cxcl11, Erbb4, Mtor, Raf1, Mapk14, Vcam1, Gsr, Adrb2, Csf2, Hif1a, Erbb2
